Compound: flecainide
Species: Homo sapiens
Database: DSigDB
Evidence: approved drug, PubChem bioassay activity

Targets (2):
- KCNH2 (potassium voltage-gated channel subfamily H member 2): IC50 3.89045 uM
- SCN5A (sodium voltage-gated channel alpha subunit 5): IC50 6.5 uM
